Organism: Mus musculus
Source: Enrichr library MGI Mammalian Phenotype Level 4 2024
Set type: genes associated with a phenotype
Resource: http://www.informatics.jax.org/

Genes (72):
Aire Ankfy1 Atp2b1 Atp7a Btd Cacna2d2 Cd86 Cdkn2a Cfh Chrng Clcn1 Cln8 Col1a1 Coq9 Dbnl Dll3 Egr2 Fa2h Fkbp8 Gaa Galc Gbe1 Cycs Gpr161 Grid2
GULOP Hat1 Hexb Ifit2 Ighmbp2 Kcnj10 Kif1a L1cam Lama2 Lbx1 Ltbp3 Map1b Mcoln1 Mdga2 Mpz Mtarc2 Psap Mtm1 Myh4 Ndrg1 Noto Cnp Nr1h2 Pex10 Ggt1
Pla2g6 Plp1 Ppt1 Mbp Psen1 Pmp22 Rora Ryr1 Scn8a Scyl1 Sptbn4 Suz12 Tacc3 Tardbp Tenm4 Tnf Twsg1 Uchl1 Ugt8a Vegfa Wnt3a Zic2

Gene list: Hindlimb Paralysis MP:0000755
